GO term: snRNP binding
Species: Schizosaccharomyces pombe
Database: Gene Ontology annotations
Description: Binding to a small nuclear ribonucleoprotein particle.
Identifier: GO:0070990
Parent terms: is a ribonucleoprotein complex binding
Child terms with annotated genes: U1 snRNP binding (2); U2 snRNP binding (1)
Aspect: molecular function
Evidence codes: IBA biological aspect of ancestor; ISS sequence or structural similarity

Genes annotated directly (2):
- sgt1 (snRNP binding protein Sgt1): enables, ISS
- smb1 (Sm snRNP core protein Smb1): enables, IBA

Further genes annotated to more specific terms (2):
rsd1 prp11
